# ZNF766

Organism: Homo sapiens
Source: miEAA, miRTarBase mature

microRNAs (43):
- hsa-miR-7156-3p
- hsa-miR-508-5p
- hsa-miR-6500-3p
- hsa-miR-1206
- hsa-miR-6720-5p
- hsa-miR-34b-3p
- hsa-miR-1228-3p
- hsa-miR-1262
- hsa-miR-4793-3p
- hsa-miR-619-3p
- hsa-miR-6736-5p
- hsa-miR-4701-3p
- hsa-miR-6808-5p
- hsa-miR-490-3p
- hsa-miR-485-5p
- hsa-miR-6776-5p
- hsa-miR-7160-5p
- hsa-miR-6516-3p
- hsa-miR-1255b-5p
- hsa-miR-7703
- hsa-miR-4478
- hsa-miR-6742-3p
- hsa-miR-3202
- hsa-miR-5701
- hsa-miR-542-3p
- hsa-miR-6893-5p
- hsa-miR-1827
- hsa-miR-6849-3p
- hsa-miR-4649-3p
- hsa-miR-665
- hsa-miR-766-3p
- hsa-miR-6512-3p
- hsa-miR-342-3p
- hsa-miR-4533
- hsa-miR-1305
- hsa-miR-8084
- hsa-miR-4722-5p
- hsa-miR-1255a
- hsa-miR-6884-5p
- hsa-miR-3614-5p
- hsa-miR-3929
- hsa-miR-661
- hsa-miR-940
